sarcolemma
Gallus gallus, Gene Ontology annotations

The outer membrane of a muscle cell, consisting of the plasma membrane, a covering basement membrane (about 100 nm thick and sometimes common to more than one fiber), and the associated loose network of collagen fibers.

Identifier: GO:0042383
Parent terms: is a plasma membrane
Child terms with annotated genes: T-tubule (29)
Aspect: cellular component
Evidence codes: IBA biological aspect of ancestor; IDA direct assay; IEA electronic annotation; IMP mutant phenotype; ISS sequence or structural similarity

Genes annotated directly (5):
- ACTN1 (actinin, alpha 1): located in, IMP PMID:19166831
- BVES (blood vessel epicardial substance): is active in, IBA | located in, IEA; ISS
- CACNA1C (calcium voltage-gated channel subunit alpha1 C): located in, IEA; ISS
- PTK2 (protein tyrosine kinase 2): located in, IDA (part of latissimus dorsi muscle; part of muscle cell) PMID:10409118
- VCL (vinculin): located in, IDA (part of latissimus dorsi muscle; part of muscle cell) PMID:10409118; IDA (part of skeletal muscle myoblast) PMID:19166831; ISS; IEA

Genes annotated directly: located in, IEA (39):
CIB1, NOS1, CACNB2, SLMAP, PPP3R1, COL6A1, AQP4, LAMA2, A0A8V0Z3T2, ANXA1, LOC769554, CACNA1S, CACNG1, CIB2, SMPD4, SLC2A11L1, ATP2B4, UTRN, ANK3, STAC, CACNB1, CLCN1, SGCE, ITGB1, PDE9A,
OBSCN, LAMP1, CDH2, ATP1B1, KRT24, AQP1, SLC2A11L4, DYSF, LOC107050760, SLC2A5, SGCG, KCNB1, LOC101751878, SGCD

Genes annotated directly: is active in, IBA (8):
RYR2, SSPN, CAV2, LOC107050955, CAV1, RYR3, ANXA5, POPDC2

Genes annotated directly: is active in, IBA | located in, IEA (12):
DES ATP1A1 CAV3 PGM5 SYNM SNTA1 SGCZ COX16 DAG1 DMD A0A8V0YZ16 LOC101750972

Further genes annotated to more specific terms (17):
- A0A8V1A1B4
- ANK2 (ankyrin 2)
- BIN1 (bridging integrator 1)
- CACNA1D (calcium voltage-gated channel subunit alpha1 D)
- CACNA2D1 (calcium voltage-gated channel auxiliary subunit alpha2delta 1)
- CACNG4 (calcium voltage-gated channel auxiliary subunit gamma 4)
- CAPN3 (calpain 3)
- KCNJ11 (potassium inwardly rectifying channel subfamily J member 11)
- KCNJ12 (Potassium inwardly rectifying channel subfamily J member 12)
- KCNJ2 (Potassium inwardly rectifying channel subfamily J member 2)
- KCNJ4 (Potassium inwardly rectifying channel subfamily J member 4)
- LOC107050029 (serine/arginine repetitive matrix protein 1-like)
- LOC395944 (voltage-gated sodium channel SNS)
- NOS1AP (nitric oxide synthase 1 adaptor protein)
- REM1 (RRAD and GEM like GTPase 1)
- SCN5A (sodium voltage-gated channel alpha subunit 5)
- STBD1 (starch binding domain 1)
